Organism: Rattus norvegicus
Source: Rat Genome Database Pathway Ontology annotations
Evidence codes: ISO sequence orthology

Genes annotated directly: ISO from SMPDB (18):
Cmpk1, Abcc3, Slc22a1, Chpt1, Abcg2, Nt5c, Sult1a1, Pcyt2, Slc22a3, Nme1, Dck, Abcc4, Pcyt1a, Abcc1, Abcc2, Pgk1, Abcb1a, Slc22a2

Pathway: lamivudine pharmacokinetics pathway
The pathway of processing - absorption, distribution, metabolism or elimination of lamivudine, a reverse transcriptase inhibitor used for the treatment of several virally induced diseases. Genetic variations can result in changes in the availability of the drug.
Identifier: PW:0001431
Parent terms: is a lamivudine drug pathway
